Set: hsa-miR-4308
Species: Homo sapiens
Database: Harmonizome dataset TargetScan Predicted Nonconserved microRNA Targets
Link: http://www.targetscan.org/cgi-bin/targetscan/vert_70/targetscan.cgi?mirg=hsa-miR-4308
Set type: microRNA
Association: target gene-microRNA associations predicted using nonconserved miRNA seed sequences
Measurement: association by computational motif search

Genes (580):
TRIM27, IL19, CYB561D1, BUD23, PCDHB3, CDRT4, NBN, PLCG1, TVP23C-CDRT4, RELL1, GGTLC2, GGT1, NRF1, NT5C3B, SYNJ2BP, CDKN2B, LALBA, VCF2, PPIP5K1, OGFOD3, EMC1, EXTL2, GORASP1, GDE1, RBM3,
MID1, KDM4E, SLC47A2, FAM3C, RASAL2, AAGAB, VPS13C, SPRR2F, ACE2, RIN1, PRDM7, PCMTD2, SPATA13, CD2AP, HSPA5, VWA5A, SH3GLB1, IL18BP, NR1H4, KRT2, MKS1, WBP4, DTL, HYAL3, ARHGAP24,
ZNF692, TJP2, NDUFA7, RPP25L, FMOD, IMP3, CPLX3, ERICH6B, DPYSL4, ACSL1, PRDM1, ENTPD1, PELI3, NTRK3, HMBS, DCX, LGSN, MAPK15, EPHA5, ITK, CTSH, ZNF670, JHY, UGT3A1, EFCAB13,
KRT80, SMARCC2, FUNDC2, TLDC2, C2orf68, FAM163A, MIEF2, CNOT6L, EDC3, SLC37A4, GUCY2C, HIBADH, ZNF561-AS1, SBF2, KIAA0586, TTC9, MYEOV, NEDD1, AKAP8, PPP1R13L, PDYN, CLOCK, LCP1, LAMA4, ACSBG2,
TSR1, TRIP13, RUFY3, ZNF589, ACBD7, CHRM5, SELENOW, PEX11B, ZNF135, BACE1, FOSL1, NDUFAF4, PFKFB4, SMYD4, AQP6, RAD51D, PROM2, CAND2, ME2, CENPN, RPRD2, SERPIND1, RIOX2, HDAC3, RHOJ,
FUT1, COA3, C19orf25, GYG2, TMEM37, TAB1, CCL17, CMTM7, RDX, SEC14L4, MORN4, PRKAG3, C15orf62, RNF121, ATRN, IL33R, SH3TC2, NEIL2, NUDCD3, MYOCD, HOGA1, RGS5, SMOC1, ATG16L1, RSPO1,
CD300A, CNOT8, UQCC3, CCNK, AGBL4, ERBB3, TGM4, NRBP2, SMAGP, FAM217B, TMCO4, ZNF862, FUT4, RPUSD4, KCNK13, RPL28, ITIH3, TTL, NUDT2, MINK1, CCNL2, AKNA, RPUSD1, ETNK2, HTRA3,
FOXI1, ST8SIA5, APH1B, GPHN, DPH6, FBLIM1, PRPSAP1, IMPG2, PEA15, SOST, PCBD1, CNTNAP3B, CAMKK1, CALU, BLTP2, NPY2R, EPCIP, ZNF304, ABCB8, PSKH1, CDHR1, CXCR1, ADAM11, UBA52, CEMIP,
CLCN7, HAS3, FOXRED2, SUSD1, C20orf202, GLB1L2, SRD5A2, MYPOP, SEMA4A, MICAL2, HAS1, KLB, CCDC32, TRAF4, GPRC6A, FXYD4, MAP1A, SPOP, UQCC1, ANK2, RBM38, PTGIS, REM2, JAKMIP3, SLC4A8,
SPTY2D1, CNTLN, PARVB, CEMP1, CDKN2D, ALPG, OSR2, LPAR2, THAP11, ATP11A, PLA2G4F, NMRK1, BTBD9, SRSF12, EIF2S2, GFER, KIRREL3, TRAF6, SPRYD3, RAB3D, PRKACA, SP4, PRKAA2, ZNF503, CAV1,
CLMN, STRN, SH3PXD2B, PREX1, KANK4, HTR3E, SETD4, XXYLT1, PLEKHM2, OTUD7B, SNRPB2, FGF19, SLC2A6, TTBK1, COL26A1, MLLT6, UBTD2, LRRC20, DNAJC18, REEP1, FOXP1, SMYD1, CYP7B1, DDC, PCDH1,
WFDC13, PHACTR4, FAM111A, MRPL22, INHBC, PSIP1, ZNRF1, UBAP1, SLC25A47, CTSE, NAA16, BCL2L2-PABPN1, CD300LG, RANBP6, AGTPBP1, SHISA7, RPTN, NCKAP1L, KCTD14, PRKG2, SLC17A9, RNF141, C1QC, PABPN1, AK2,
ZMYM4, CDC14A, LRRFIP1, ERGIC1, SLF1, SPECC1, DDAH1, ELOVL1, GPA33, ADCYAP1, DMAC2L, GDF5, FAIM2, FGF14, TXNDC15, CLDN2, PALD1, DENND5B, FERMT2, SLC22A15, FOSL2, TLN2, FGFR3, ITPKC, RIMS3,
TLE3, PPP2R1B, ABCB5, SCFD2, ZFHX2, SLC17A7, ZMYND12, LPIN2, ERP29, CDK15, PWWP2B, PPM1F, LAPTM4B, SVOP, HDAC11, VANGL2, ZBTB5, PDZD7, ACP2, ZNF460, TCF19, SHISA2, ASB1, CD226, TNFSF14,
CPSF4, TMEM35B, PLIN4, WDR81, SLC75A1, PIN4, KLK10, CYP2B6, PAX5, BTBD7, FKBP9, SKI, KANSL1L, SEC14L2, BACE2, C1orf198, SLC6A19, S100PBP, GDAP2, BUB3, PDIA4, SEPTIN10, MC1R, TNFSF8, PLXNC1,
ACVRL1, AP3S1, STX6, IGFN1, ACTR2, RAB35, FAM228A, ARHGAP40, C6orf89, STK24, SDK2, PRKRIP1, EXTL1, TOR1B, ADRA2C, ADGRG3, NECTIN1, PTPRB, CAMKK2, RBM12B, CTBS, SLC4A1, DOCK1, SALL2, BAIAP3,
HS6ST2, BCCIP, CDHR3, ZNF865, TMEM97, TREM1, RACGAP1, SLCO3A1, LRRN4CL, RNF187, TMOD3, RPL10, GORAB, ITPRIP, ZC3H7B, GPR63, PPP2R2C, GPR55, ZNF618, CABLES2, PDGFRB, MNS1, IL17RA, SOWAHA, RCSD1,
KMT5A, SLC16A2, METTL14, PTPN2, LAGE3, QSOX2, TBC1D22A, NECAP2, CLEC14A, DYNC2I1, ATP2C2, ALAD, DTD2, GRPR, MTG1, TRIM25, SLC26A9, REM1, BRWD1, ARMCX6, TENM4, ADAMTS14, ZFC3H1, DNAAF9, ZNF648,
GCKR, FAM222A, ABI2, TCIM, WNT4, CCDC127, SLC13A5, CNOT2, OPRK1, CDPF1, SLC14A1, PRDM8, PPP1R16B, RSAD1, SOX3, POLR1A, EHF, DRC1, SLC6A3, KLF16, TK2, FAM53C, WEE1, NTRK2, AHCYL2,
GAD1, GXYLT1, VTCN1, ZNF202, LSM2, ADARB1, KDELR1, BCL2L1, GTF3C4, GRIK3, CDCP2, FABP2, MAGEF1, RFTN1, STX1B, NOC3L, RRAS2, NAGLU, GTF2B, ZNF488, PITPNA, ANO6, CEP162, ZKSCAN5, RASA4,
PPME1, POLDIP2, OPA3, CLDN19, COL14A1, RNF222, RPA1, CCDC93, DDX5, COPE, RNASE13, RNF169, COL23A1, NHLRC4, LAPTM5, CLSPN, FBLN7, GUCA1B, CLDN8, ATF7, ARHGAP30, ASB13, PGCKA1, FAAP20, PECAM1,
CTSD, IRGQ, UBQLN4, JUNB, TRIM11, RICTOR, CRB2, LRRC8B, FBXL2, LHX9, PCARE, UBL3, LZTS1, PPARD, DNAJB2, DTHD1, APLN, ADAM9, LINC02898, RNASE4, PRKAB1, MRTFB, CMTM6, ST14, STIM1,
RRN3, GNG4, MICALL1, DNAJB6, DIO2, RNF32, TRERF1, FAM76A, FCHSD2, BAK1, SMC6, PABIR3, KIAA1614, MMD2, SLC35A2, BRD4, PIK3AP1, DTX4, IFIT2, EGLN3, AQP3, KRTAP9-9, UBE2K, PRCC, RPA2,
PYGO2, AP3S2, HJV, ERC1, ARPIN-AP3S2
